Disease: infantile cerebral and cerebellar atrophy with postnatal progressive microcephaly
Species: Homo sapiens
Database: Alliance of Genome Resources disease annotations
Description: A brain disease characterized by cerebral and cerebellar atrophy, postnatal progressive microcephaly and intellectual disability that has material basis in homozygous or compound heterozygous mutation in MED17 on 11q21.
Identifier: DOID:0111262
Synonyms: MED17-RELATED CONDITION; postnatal progressive microcephaly, seizures, and brain atrophy; postnatal progressive microcephaly with seizures and brain atrophy
Parent terms: is a autosomal recessive disease; is a microcephaly; is a visual epilepsy; is a Atrophy; is a brain disease
Evidence codes: IAGP association of genotype and phenotype

Associated genes (1):
- MED17 (mediator complex subunit 17): implicated, IAGP
